Organism: Homo sapiens
Source: miEAA, NPInter mature

microRNAs (1):
hsa-miR-324-3p

microRNA set: FAM83H
